5-7-oxo-zeaenol
Homo sapiens, Harmonizome dataset CTD Gene-Chemical Interactions

Link: http://ctdbase.org/detail.go?type=chem&acc=C403563
Set type: chemical
Association: gene-chemical associations by manual literature curation
Measurement: association by literature curation

Genes (7):
MAPK1 MAPK3 CXCL8 MAPK8 MAP3K7 NFKBIA IL6
